microRNA: mmu-miR-669m-3p
Species: Mus musculus
Database: DIANA-TarBase v9

Targets supported by HITS-CLIP (1):
- Insr (insulin receptor)
